Organism: Candida parapsilosis CDC317
Source: Gene Ontology annotations
Aspect: molecular function
Evidence codes: IEA electronic annotation

Genes annotated directly (1):
- MYO1 (myosin 1): enables, IEA

GO term: calcium-dependent ATPase activity
Catalysis of the reaction: ATP + H2O = ADP + phosphate. This reaction requires the presence of calcium ion (Ca2+).
Identifier: GO:0030899
Parent terms: is a ATP-dependent activity
